Organism: Homo sapiens
Source: ChEA3 tissue library, other lower GI
Content: genes co-expressed with the factor in samples of this tissue

Co-expressed genes (300):
FKBP8, PRKCSH, UBXN6, SSBP4, GNB2, PTOV1, MXD4, NAGLU, PLD3, CDK16, BTBD2, GPS1, CD99, SCAF1, FAM234A, UBE2M, PTMS, SCYL1, ARF5, CST3, KLF16, MAN1B1, SOX12, SF3B2, PLOD3,
TLE5, MED16, PKN1, TSEN34, PRCC, PTPA, LRP3, ATP13A1, NCAPH2, DHX30, HMG20B, VARS1, LMF2, PPP2R1A, RNF40, DDX54, CENPB, CD81, HSF1, DEAF1, SGTA, ZMYND19, CTDNEP1, SHARPIN, CRTC1,
FASTK, TRIM28, BCKDK, RNH1, SF3A2, MAP2K7, UBTF, HSPB1, OAZ1, DPP7, AKT1S1, RANBP3, NME4, BSG, PPDPF, MBD3, SORBS3, INTS11, GTPBP6, NELFB, INTS5, USP11, SART1, GPAA1, PSMC5,
USF2, GNAI2, CDC37, TRIR, MAP3K6, RFNG, PUF60, ZNF358, TAF6, SNX17, TRMT2A, BRAT1, YIF1A, RNF167, GUK1, RPS28, PNKD, NLRX1, SIGMAR1, PPIB, HGH1, PTPN23, CD2BP2, LHPP, MYO1C,
DYRK1B, AP2A1, RELA, RAB11B, SELENOW, ARHGAP1, TUFM, SH3GL1, NPRL3, MAP1S, SLC35A4, P4HTM, STX5, KDELR1, MAF1, MZT2B, ERGIC3, ATRAID, VEGFB, ZFTRAF1, TRIP6, BOK, RING1, EMD, VPS4A,
TADA3, GIT1, PYCR1, PGAP3, RFX1, B4GALT2, IRF2BP1, PSMD3, RPL29, VWA1, ZBTB7A, OGFOD3, EMC10, NENF, ZNF579, WFS1, PRKRIP1, PRMT1, KEAP1, SLC25A11, CTDSP1, PALM, NMRAL1, GYS1, ASCC2,
AHDC1, EIF3G, OBSL1, CCS, PSMD4, KRI1, ARMC6, NSMF, RPS15, RPL37, METTL26, MRPS34, XAB2, PRKAR1B, RBCK1, GSN, DCTN1, VKORC1, GOLGA2, LGALS3BP, VPS16, COPS6, SGSH, PTDSS2, ZNF703,
TRMT1, CUTA, SLC35H1, YIPF3, CAPZB, CRELD2, FAM89B, EEF1D, MDH2, RNF31, DGCR6L, SSBP3, NAA10, ATAD3A, UBE2S, CORO1B, ERCC1, PGLS, DGCR2, CLTA, CDIPT, TIGD5, BAG6, DCAF15, SF3B4,
RPL18A, NR1H2, FZD2, RPL27A, COPE, CSNK1E, PIGT, SLC66A2, RBM42, GIPC1, DYNLL1, TMEM205, THAP4, MDK, EIF3C, DDX49, PMPCA, BRD4, MRPL24, FAM174C, ATP5MC2, MLST8, SIX5, BIN1, TMEM129,
ESS2, PSMC3, CCDC22, RPL36, CD151, SLC25A6, PELP1, METRN, SLC75A1, SLC39A13, CSNK2B, AUP1, MEPCE, LONP1, LRFN4, ALG3, SNRPD2, CHID1, SLC44A2, ARHGDIA, YIPF2, NACC1, BANF1, UBE2J2, LOXL1,
SMARCB1, TCF25, TSR3, PRPF6, PTGES2, MAGED2, CIRBP, CKB, PRR14, MED25, TPRA1, ELOB, RPS25, SSR4, MPG, FARSA, POLR2J, EDF1, WDR13, RPL12, PPP5C, UNC45A, PIAS4, SMG9, NDUFS5,
TRAP1, MLF2, DHPS, DRAP1, ATP6V0C, SEZ6L2, IMPDH1, SGSM3, NDUFA13, CNP, PEX6, CHPF, ZNF282, GAA, RABAC1, CD63, RUVBL2, SAFB, THOC6, BOP1, WIZ, POLR2E, RTL8A, NME3, MCRIP1

Transcription factor: SLC2A4RG (SLC2A4 regulator)
